Organism: Homo sapiens
Source: miEAA, miRWalk GO mature

microRNAs (34):
hsa-miR-125b-5p, hsa-miR-148b-3p, hsa-miR-324-5p, hsa-miR-30b-5p, hsa-miR-421, hsa-miR-181a-5p, hsa-miR-1-3p, hsa-miR-9-5p, hsa-miR-103a-3p, hsa-miR-140-5p, hsa-miR-215-5p, hsa-miR-26b-5p, hsa-miR-183-5p, hsa-let-7a-5p, hsa-miR-378a-3p, hsa-miR-124-3p, hsa-miR-331-3p, hsa-let-7b-5p, hsa-miR-339-5p, hsa-miR-326, hsa-miR-200b-3p, hsa-miR-1301-3p, hsa-miR-192-5p, hsa-miR-21-5p, hsa-miR-1260b,
hsa-miR-128-3p, hsa-miR-210-3p, hsa-miR-18a-3p, hsa-miR-19b-1-5p, hsa-miR-93-5p, hsa-miR-186-5p, hsa-miR-34a-5p, hsa-miR-335-5p, hsa-miR-338-3p

microRNA set: GO0048557 embryonic digestive tract morphogenesis
